Compound: Ac-YR[CEH(pF-dF)RWC]-NH2
Species: Homo sapiens
Database: Probes & Drugs

Targets (4):
- MC1R (melanocortin 1 receptor): cellular pActivity 8.0
- MC3R (melanocortin 3 receptor): cellular pActivity 7.8
- MC4R (melanocortin 4 receptor): biochemical pActivity 9.92; cellular pActivity 9.55
- MC5R (melanocortin 5 receptor): cellular pActivity 6.62
